GO term: carboxypeptidase activity
Species: Arabidopsis thaliana
Database: Gene Ontology annotations
Description: Catalysis of the hydrolysis of a single C-terminal amino acid residue from a polypeptide chain.
Identifier: GO:0004180
Parent terms: is a exopeptidase activity
Child terms with annotated genes: metallocarboxypeptidase activity (3); serine-type carboxypeptidase activity (54); cysteine-type carboxypeptidase activity (1)
Aspect: molecular function
Evidence codes: IBA biological aspect of ancestor

Genes annotated directly (3):
- AT4G07670 (protease-associated (PA) domain-containing protein): enables, IBA
- AT5G19740 (Peptidase M28 family protein): enables, IBA
- AMP1 (Peptidase M28 family protein): enables, IBA

Further genes annotated to more specific terms (56):
AT5G22960 scpl40 SCPL49 scpl36 scpl42 SCPL15 scpl31 scpl48 scpl16 scpl38 scpl35 SCPL11 scpl5 scpl18 scpl23 SCPL7 SCPL12 scpl3 SCPL19 scpl29 AT2G22960 scpl46 BRS1 scpl30 scpl47
scpl28 scpl50 scpl14 SCPL27 scpl1 SCPL13 scpl33 scpl6 SOL1 SNG1 SCPL32 AT4G22960 scpl25 scpl41 scpl10 SCPL34 scpl2 AT3G56540 scpl4 scpl26 SCPL9 scpl22 scpl21 SCPL51 scpl17
scpl20 scpl44 SCPL45 scpl39 scpl37 SCPL43
